NONHSAG024670
Homo sapiens, miEAA, NPInter mature

microRNAs (2):
hsa-miR-103a-2-5p, hsa-miR-370-3p
